L-phosphoserine phosphatase activity
Gallus gallus, Gene Ontology annotations

Catalysis of the reaction: O-phospho-L-serine + H2O = L-serine + phosphate, on a free amino acid.

Identifier: GO:0036424
Parent terms: is a phosphatase activity
Aspect: molecular function
Evidence codes: IEA electronic annotation

Genes annotated directly (1):
- PSPH (phosphoserine phosphatase): enables, IEA
